Organism: Mus musculus
Source: MouseCyc, ConsensusPathDB

Genes (4):
- Txnrd3 (thioredoxin reductase 3)
- Txnrd1 (thioredoxin reductase 1)
- ENSMUSG00000099282
- Txnrd2 (thioredoxin reductase 2)

Pathway: thioredoxin pathway
